T regulatory, blood pelvis
Homo sapiens, Human Reference Atlas ASCT+B tables

Located in: Blood
Organ: blood pelvis

Gene markers (11):
- TNFRSF4 (TNF receptor superfamily member 4)
- FOXP3 (forkhead box P3)
- TRBC1 (T cell receptor beta constant 1)
- TNFRSF25 (TNF receptor superfamily member 25)
- TRAT1 (T cell receptor associated transmembrane adaptor 1)
- TRAC (T cell receptor alpha constant)
- CCR6 (C-C motif chemokine receptor 6)
- TIGIT (T cell immunoreceptor with Ig and ITIM domains)
- LTB (lymphotoxin beta)
- AQP3 (aquaporin 3 (Gill blood group))
- IL7R (interleukin 7 receptor)

Protein markers (6):
- CD25+
- FOXP3+
- CD3+
- CD4+/-
- CD8+/-
- CTLA4+
